# CONGENITAL MYOPATHY

Organism: Homo sapiens
Source: Enrichr library ClinVar 2025
Set type: genes associated with a disease
Resource: https://www.ncbi.nlm.nih.gov/clinvar/

Genes (28):
- SCN4A (sodium voltage-gated channel alpha subunit 4)
- NEB (nebulin)
- UBE3A (ubiquitin protein ligase E3A)
- MTM1 (myotubularin 1)
- TPM3 (tropomyosin 3)
- MYPN (myopalladin)
- ALG14 (ALG14 UDP-N-acetylglucosaminyltransferase subunit)
- MYH7 (myosin heavy chain 7)
- PAX7 (paired box 7)
- SPEG (striated muscle enriched protein kinase)
- RYR1 (ryanodine receptor 1)
- EXOSC3 (exosome component 3)
- LOC102724560 (cystathionine beta-synthase like)
- ADGRG1 (adhesion G protein-coupled receptor G1)
- TPM2 (tropomyosin 2)
- CHRNA1 (cholinergic receptor nicotinic alpha 1 subunit)
- CCDC78 (coiled-coil domain containing 78)
- ACTA1 (actin alpha 1, skeletal muscle)
- INPP5K (inositol polyphosphate-5-phosphatase K)
- TCF7L2 (transcription factor 7 like 2)
- KANSL1 (KAT8 regulatory NSL complex subunit 1)
- MYL1 (myosin light chain 1)
- RYR3 (ryanodine receptor 3)
- CACNA1S (calcium voltage-gated channel subunit alpha1 S)
- TTR (transthyretin)
- SELENON (selenoprotein N)
- OCRL (OCRL inositol polyphosphate-5-phosphatase)
- ZFYVE26 (zinc finger FYVE-type containing 26)
